abnormal hepatic diverticulum morphology
Mus musculus, Mouse Genome Informatics, Mammalian Phenotype annotations of single-gene genotypes

any structural anomaly of the out-pocket of thickened ventral foregut epithelium adjacent to the developing heart that constitutes the first morphological sign of the embryonic liver

Identifier: MP:0012234
Synonyms: abnormal diverticulum hepaticum morphology; abnormal liver diverticulum morphology
Parent terms: is a abnormal hepatobiliary system development
Child terms with annotated genes: abnormal liver bud morphology (8)

Genes whose perturbation gives this phenotype (1):
- Hhex (hematopoietically expressed homeobox): Hhex<tm1Rbe>/Hhex<tm1Rbe> PMID:10804184

Further genes annotated to more specific terms (7):
Hlx, Icmt, Bmp4, Ncoa6, Gata6, Mecom, Map2k4
